Phenotype: spindle pole bodies present in increased numbers during meiosis
Species: Schizosaccharomyces pombe
Database: PomBase single-locus phenotype annotations
Description: A physical cellular phenotype in which cells contain more spindle pole bodies (SPBs) than normal during one or both meiotic nuclear divisions. In this phenotype, extra SPBs typically contain normal components but seldom attach to spindle microtubules.
Identifier: FYPO:0004609
Synonyms: excess meiotic spindle pole bodies present; excess spindle pole bodies present during meiosis; extra spindle pole bodies present during meiosis; pseudo-SPBs present during meiosis; SPBs present in increased numbers during meiosis; spindle pole bodies present in greater numbers during meiosis
Parent terms: is a abnormal subcellular component
Child terms with annotated genes: abnormally arrested meiosis I with four spindle pole bodies (1)

Genes whose perturbation gives this phenotype (3):
- plo1 (Polo kinase Plo1): plo1-sid4C (fusion_or_chimera, Overexpression, microscopy) PMID:22438582
- ypt3 (Rab11 family GTPase Ypt3): ypt3-ki8 (amino_acid_mutation, Not assayed or wild type, microscopy) PMID:27630265
- spo20 (phosphatidylinositol/phosphatidylcholine transfer protein Spo20): spo20-H6 (amino_acid_mutation, Not assayed or wild type, microscopy) PMID:15569158

Further genes annotated to more specific terms (1):
- top2 (DNA topoisomerase II)
